follicle-stimulating hormone secretion
Macaca mulatta, Gene Ontology annotations

The regulated release of follicle-stimulating hormone, a gonadotropic glycoprotein hormone secreted by the anterior pituitary.

Identifier: GO:0046884
Synonyms: follicle stimulating hormone secretion; follitropin secretion; FSH secretion
Parent terms: is a gonadotropin secretion
Aspect: biological process
Evidence codes: IEA electronic annotation

Genes annotated directly (1):
- TBX3 (T-box transcription factor 3): involved in, IEA
